Hypoplasia of deltoid muscle
Homo sapiens, Human Phenotype Ontology gene annotations

Underdevelopment of the deltoid muscle.

Identifier: HP:0030241
Synonyms: Deltoid muscle hypoplasia
Parent terms: is a Shoulder muscle hypoplasia

Genes with this phenotype in their diseases (2):
- SALL4 (spalt like transcription factor 4): IVIC syndrome (OMIM:147750)
- TBX5 (T-box transcription factor 5): Holt-Oram syndrome (OMIM:142900, 6/6)
